Set: PMC6488738-mmc6.xlsx-CREB3L1-Target Gene CREB3L1
Species: Homo sapiens
Database: Enrichr library Rummagene transcription factors
Study: PMC6488738
Set type: gene sets mined from supplementary tables of open-access papers
Resource: https://rummagene.com/

Genes (21):
- APLN (apelin)
- DNER (delta/notch like EGF repeat containing)
- DUSP4 (dual specificity phosphatase 4)
- EIF4B (eukaryotic translation initiation factor 4B)
- HLF (HLF transcription factor, PAR bZIP family member)
- KLF5 (KLF transcription factor 5)
- LGR5 (leucine rich repeat containing G protein-coupled receptor 5)
- NR1D1 (nuclear receptor subfamily 1 group D member 1)
- NR4A1 (nuclear receptor subfamily 4 group A member 1)
- NR4A3 (nuclear receptor subfamily 4 group A member 3)
- PER2 (period circadian regulator 2)
- RORA (RAR related orphan receptor A)
- SCG2 (secretogranin II)
- SERPINE1 (serpin family E member 1)
- SIK1 (salt inducible kinase 1)
- SLC6A8 (solute carrier family 6 member 8)
- SOCS2 (suppressor of cytokine signaling 2)
- SPRED2 (sprouty related EVH1 domain containing 2)
- SSTR2 (somatostatin receptor 2)
- TH (tyrosine hydroxylase)
- VIP (vasoactive intestinal peptide)
